microRNA set: Amyotrophic lateral sclerosis
Species: Rattus norvegicus
Database: miEAA, KEGG mature

microRNAs (22):
rno-miR-1-3p, rno-miR-101b-3p, rno-miR-124-3p, rno-miR-132-3p, rno-miR-133a-3p, rno-miR-139-5p, rno-miR-15b-5p, rno-miR-16-5p, rno-miR-181a-5p, rno-miR-181c-5p, rno-miR-24-3p, rno-miR-29a-3p, rno-miR-30a-5p, rno-miR-30b-5p, rno-miR-30c-5p, rno-miR-338-3p, rno-miR-34a-5p, rno-miR-350, rno-miR-378a-3p, rno-miR-378a-5p, rno-miR-499-5p, rno-miR-98-5p
